GO term: protein complex involved in cell adhesion
Species: Caenorhabditis elegans
Database: Gene Ontology annotations
Description: Any protein complex that is capable of carrying out some part of the process of cell adhesion to the cell matrix or to another cell.
Identifier: GO:0098636
Parent terms: is a protein-containing complex
Child terms with annotated genes: integrin complex (4)
Aspect: cellular component
Evidence codes: IPI physical interaction

Genes annotated directly (2):
- syg-2 (Nephrin;Synaptogenesis protein syg-2): part of, IPI PMID:24485456
- syg-1 (Ig-like domain-containing protein;Synaptogenesis protein syg-1): part of, IPI PMID:24485456

Further genes annotated to more specific terms (4):
- ina-1 (Integrin alpha ina-1)
- pat-2 (Integrin alpha pat-2)
- pat-3 (Integrin beta pat-3)
- pat-4 (Integrin-linked protein kinase homolog pat-4)
